Rotenone
Homo sapiens, Harmonizome dataset CTD Gene-Chemical Interactions

A member of the class of rotenones that consists of 1,2,12,12a-tetrahydrochromeno[3,4-b]furo[2,3-h]chromen-6(6aH)-one substituted at position 2 by a prop-1-en-2-yl group and at positions 8 and 9 by methoxy groups (the 2R,6aS,12aS-isomer). A non-systemic insecticide, it is the principal insecticidal constituent of derris (the dried rhizome and root of Derris elliptica). (Chemical Entities of Biological Interest Ontology, CHEBI_28201)

Link: http://ctdbase.org/detail.go?type=chem&acc=D012402
Set type: chemical
Association: gene-chemical associations by manual literature curation
Measurement: association by literature curation

Genes (180):
ABCB1, ACAD9, ACO1, ACO2, ACTA2, ADCYAP1, ADORA2A, AGT, AIF1, AIFM1, AKT1, ANPEP, APLN, ATF4, ATG5, BAD, BAX, BCL2, BDNF, BECN1, BUB1B, CASP1, CASP12, CASP3, CASP7,
CASP9, CAT, CD38, CD68, CDC42, CDH1, CDKN1A, CEBPA, CEBPB, CNTF, COL6A3, CP, CXCL1, CYBB, CYP19A1, DDIT3, DFFB, DPP3, DRD1, DRD2, EDN1, EGFR, EIF2AK3, EIF2S1, EIF4EBP1,
EN1, EN2, EPAS1, ERN1, FN1, FOS, FTH1, GAPDH, GDNF, GFAP, GJA1, GPX1, GPX4, GRM4, GRM6, GRM7, GRM8, H2AX, HAX1, HIF1A, HMOX1, HNRNPH1, HSPA5, HSPA9, HTRA2,
IDH3A, IER3, IFNG, IGF1, IL1A, IL1B, IL6, JAK1, JAK2, JUN, JUND, KCNA5, KCNH2, KCNJ4, KEAP1, KIF1B, LEP, LRRK2, MAP3K5, MAPK1, MAPK10, MAPK14, MAPK3, MAPK8, MAPK9,
MAPT, MEF2D, MMP2, MPO, MT-CO1, MT-ND6, MT1B, MT2A, MTOR, MYC, NAMPT, NDUFS4, NFAT5, NFATC1, NFE2L2, NFKB1, NFKBIA, NLRP3, NMNAT1, NMNAT3, NNAT, NOS2, NOS3, NPPB, NQO1,
ODC1, OPA1, P2RX2, PARK7, PARP1, PDHB, PINK1, PITX3, PPARG, PPARGC1A, PPARGC1B, PPID, PPP2R2B, PRKCE, PRKN, PROM1, PTGS2, RAB3A, RAB5A, RAB8A, RAC1, RELA, RET, RHOA, RPS6KB1,
SDHA, SLC18A2, SLC2A1, SLC6A3, SNCA, SOD1, SOD2, SQSTM1, SSBP1, STAT1, STAT3, TFAM, TGFB1, TH, TJP1, TK2, TNF, TNFRSF11B, TNFSF11, TP53, TRPC3, TXN, TXN2, UCP2, VDAC1,
VDR, VEGFA, XDH, YWHAB, YWHAG
